mating type switching: normal
Saccharomyces cerevisiae S288C, Saccharomyces Genome Database phenotype annotations

Conversion of a cell of one mating type to a different mating type.

Genes whose perturbation gives this phenotype (1):
- DPB11 (protein kinase activating protein DPB11): conditional, classical genetics, nocodazole-arrested G2 phase cells | permissive temperature , DSB repair kinetics and switching efficiency are normal compared to the dpb11-PF allele PMID:21130053
